Disease: familial hyperinsulinemic hypoglycemia 1
Species: Mus musculus
Database: Alliance of Genome Resources disease annotations
Description: A hyperinsulinemic hypoglycemia characterized by autosomal recessive inheritance of hyperinsulinemic hypoglycemia that is resistant to diazoxide treatment that has material basis in mutation in the ABCC8 gene on chromosome 11p15.
Identifier: DOID:0070219
Synonyms: CONGENITAL ISOLATED HYPERINSULINISM; HHF1; HYPERINSULINEMIC HYPOGLYCEMIA DUE TO FOCAL ADENOMATOUS HYPERPLASIA; HYPERINSULINISM, CONGENITAL; HYPERINSULINISM, FAMILIAL, WITH PANCREATIC NESIDIOBLASTOSIS
Parent terms: is a autosomal dominant disease; is a autosomal recessive disease; is a hyperinsulinemic hypoglycemia
Evidence codes: IEA electronic annotation; TAS traceable author statement

Associated genes (1):
- Abcc8 (ATP-binding cassette, sub-family C member 8): implicated, TAS (Abcc8<tm1.1Fmas>) PMID:23903354 | implicated via orthology, IEA based on ABCC8 (Hsa)

Shown not to apply (1):
- Abcc8 : not implicated, TAS (Abcc8<tm1Jbry>) PMID:10734066; TAS (Abcc8<tm1.1Mgn>) PMID:12149271
